Disease: thrombophilia due to thrombin defect
Species: Saccharomyces cerevisiae S288C
Database: Alliance of Genome Resources disease annotations
Description: A thrombophilia characterized by recurrent thrombophilia that has material basis in heterozygous mutation in F2 on chromosome 11p11.2.
Identifier: DOID:0111907
Synonyms: hyperprothrombinemia; prothrombin G20210a thrombophilia; prothrombin-related thrombophilia; prothrombin thrombophilia; THPH1; thrombophilia due to factor 2 defect
Parent terms: is a autosomal dominant disease; is a thrombophilia
Evidence codes: IEA electronic annotation

Associated genes (2):
- MET12 (methylenetetrahydrofolate reductase (NAD(P)H) MET12): implicated via orthology, IEA based on MTHFR (Hsa)
- MET13 (methylenetetrahydrofolate reductase (NAD(P)H) MET13): implicated via orthology, IEA based on MTHFR (Hsa)
